# alpha-N-acetylgalactosaminide alpha-2,6-sialyltransferase activity (GO:0001665)

Organism: Homo sapiens
Source: miEAA, GO Annotations indirect mature

microRNAs (30):
- hsa-miR-122-5p
- hsa-miR-1224-3p
- hsa-miR-148b-3p
- hsa-miR-2355-5p
- hsa-miR-3121-3p
- hsa-miR-3123
- hsa-miR-3155a
- hsa-miR-3155b
- hsa-miR-335-5p
- hsa-miR-3679-3p
- hsa-miR-3686
- hsa-miR-3688-3p
- hsa-miR-377-3p
- hsa-miR-3925-5p
- hsa-miR-4286
- hsa-miR-4645-5p
- hsa-miR-4652-3p
- hsa-miR-4668-3p
- hsa-miR-4673
- hsa-miR-4732-5p
- hsa-miR-4743-3p
- hsa-miR-484
- hsa-miR-491-3p
- hsa-miR-5009-3p
- hsa-miR-500a-5p
- hsa-miR-501-5p
- hsa-miR-5093
- hsa-miR-548c-3p
- hsa-miR-605-5p
- hsa-miR-6832-5p
